GO term: Y-form DNA binding
Species: Aspergillus nidulans FGSC A4
Database: Gene Ontology annotations
Description: Binding to a DNA segment shaped like a Y. This shape occurs when DNA contains a region of paired double-stranded DNA on one end and a region of unpaired DNA strands on the opposite end.
Identifier: GO:0000403
Synonyms: splayed Y-form DNA binding
Parent terms: is a DNA secondary structure binding
Aspect: molecular function
Evidence codes: IBA biological aspect of ancestor

Genes annotated directly (3):
- ANIA_06707 (double-stranded DNA-dependent ATPase): enables, IBA
- ANIA_06977 (Chromosome segregation in meiosis protein 3): enables, IBA
- ANIA_10555 (uncharacterized protein): enables, IBA
